# Triceps weakness

Organism: Homo sapiens
Source: Human Phenotype Ontology gene annotations

A lack of strength in the triceps muscle, which normally is responsible for extending (straightening) the elbow and mediating certain shoulder movements.

Genes with this phenotype in their diseases (6):
- ADSS1 (adenylosuccinate synthase 1): Adenylosuccinate synthetase-like 1-related distal myopathy (ORPHA:482601, frequent)
- DYSF (dysferlin): Miyoshi myopathy (ORPHA:45448, occasional)
- FBXO38 (F-box protein 38): neuronopathy, distal hereditary motor, type 2D (OMIM:615575)
- JAG1 (jagged canonical Notch ligand 1): Charcot-Marie-Tooth disease, axonal, Type 2HH (OMIM:619574, 1/8)
- MFN2 (mitofusin 2): Autosomal dominant Charcot-Marie-Tooth disease type 2A2 (ORPHA:99947, occasional)
- POMT1 (protein O-mannosyltransferase 1): POMT1-related limb-girdle muscular dystrophy R11 (ORPHA:86812, occasional)

Identifier: HP:0031108
Parent terms: is a Proximal upper limb muscle weakness
